Organism: Danio rerio
Source: Gene Ontology annotations
Aspect: biological process
Evidence codes: IMP mutant phenotype

Genes annotated directly (1):
- mib1 (MIB E3 ubiquitin protein ligase 1): acts upstream of or within, IMP PMID:17442701

GO term: spinal cord association neuron specification
The process in which a cell becomes capable of differentiating autonomously into an association neuron in an environment that is neutral with respect to the developmental pathway.
Identifier: GO:0021519
Parent terms: is a neuron fate specification; part of spinal cord association neuron differentiation
